Organism: Homo sapiens
Source: Harmonizome dataset HMDB Metabolites of Enzymes
Set type: metabolite
Association: protein-metabolite associations by manual literature curation
Measurement: association by literature curation

Genes (48):
- B3GALT5 (beta-1,3-galactosyltransferase 5)
- ENPP7 (ectonucleotide pyrophosphatase/phosphodiesterase 7)
- GBA2 (glucosylceramidase beta 2)
- GBGT1 (globoside alpha-1,3-N-acetylgalactosaminyltransferase 1 (FORS blood group))
- PIGK (phosphatidylinositol glycan anchor biosynthesis class K)
- CD1A (CD1a molecule)
- PIGX (phosphatidylinositol glycan anchor biosynthesis class X)
- GLTPD2 (glycolipid transfer protein domain containing 2)
- PIGW (phosphatidylinositol glycan anchor biosynthesis class W)
- CPTP (ceramide-1-phosphate transfer protein)
- PLEKHA8P1 (pleckstrin homology domain containing A8 pseudogene 1)
- B3GNT5 (UDP-GlcNAc:betaGal beta-1,3-N-acetylglucosaminyltransferase 5)
- PLCD3 (phospholipase C delta 3)
- SMPD4 (sphingomyelin phosphodiesterase 4)
- SMPD2 (sphingomyelin phosphodiesterase 2)
- PIGV (phosphatidylinositol glycan anchor biosynthesis class V)
- CD1D (CD1d molecule)
- PIGT (phosphatidylinositol glycan anchor biosynthesis class T)
- GPAA1 (glycosylphosphatidylinositol anchor attachment 1)
- PIGZ (phosphatidylinositol glycan anchor biosynthesis class Z (Gwada blood group))
- PIGF (phosphatidylinositol glycan anchor biosynthesis class F)
- PIGG (phosphatidylinositol glycan anchor biosynthesis class G (EMM blood group))
- PIGM (phosphatidylinositol glycan anchor biosynthesis class M)
- PIGQ (phosphatidylinositol glycan anchor biosynthesis class Q)
- GM2A (ganglioside GM2 activator)
- PIGO (phosphatidylinositol glycan anchor biosynthesis class O)
- PIGA (phosphatidylinositol glycan anchor biosynthesis class A)
- SMPD1 (sphingomyelin phosphodiesterase 1)
- PIGU (phosphatidylinositol glycan anchor biosynthesis class U)
- B3GAT1 (beta-1,3-glucuronyltransferase 1)
- NPC2 (NPC intracellular cholesterol transporter 2)
- PIGH (phosphatidylinositol glycan anchor biosynthesis class H)
- GLTP (glycolipid transfer protein)
- PIGL (phosphatidylinositol glycan anchor biosynthesis class L)
- PSAP (prosaposin)
- SAMD8 (sterile alpha motif domain containing 8)
- PLEKHA8 (pleckstrin homology domain containing A8)
- PIGN (phosphatidylinositol glycan anchor biosynthesis class N)
- CD1B (CD1b molecule)
- CD1C (CD1c molecule)
- PIGC (phosphatidylinositol glycan anchor biosynthesis class C)
- PIGP (phosphatidylinositol glycan anchor biosynthesis class P)
- LBP (lipopolysaccharide binding protein)
- CD1E (CD1e molecule)
- PIGS (phosphatidylinositol glycan anchor biosynthesis class S)
- PIGB (phosphatidylinositol glycan anchor biosynthesis class B)
- SMPD3 (sphingomyelin phosphodiesterase 3)
- PIGY (phosphatidylinositol glycan anchor biosynthesis class Y)

Set: SM(d18:1/26:0)
Link: http://www.hmdb.ca/metabolites/HMDB11698
